lipopolysaccharide core region biosynthetic process
Pseudomonas aeruginosa PAO1, Gene Ontology annotations

The chemical reactions and pathways resulting in the formation of the core region of bacterial lipopolysaccharides, which contains ten saccharide residues.

Identifier: GO:0009244
Synonyms: lipopolysaccharide core region anabolism; lipopolysaccharide core region biosynthesis; lipopolysaccharide core region formation; lipopolysaccharide core region synthesis; LPS core region biosynthetic process
Parent terms: is a oligosaccharide biosynthetic process; part of lipopolysaccharide biosynthetic process
Aspect: biological process
Evidence codes: IBA biological aspect of ancestor; IDA direct assay; IEA electronic annotation; IMP mutant phenotype; ISS sequence or structural similarity

Genes annotated directly (13):
- algC (phosphomannomutase): involved in, IMP PMID:7515870
- galU (UTP-glucose-1-phosphate uridylyltransferase): involved in, IMP PMID:12044687; IBA
- migA (alpha-1,6-rhamnosyltransferase MigA): involved in, IMP PMID:18178733; IBA
- PA5008 (hypothetical protein): involved in, IMP PMID:10692150
- rfaD (ADP-L-glycero-D-mannoheptose-6-epimerase): involved in, IBA; IEA
- rmlA (glucose-1-phosphate thymidylyltransferase): involved in, ISS PMID:11065359
- rmlB (dTDP-D-glucose 4,6-dehydratase): involved in, ISS PMID:11065359
- rmlC (dTDP-4-dehydrorhamnose 3,5-epimerase): involved in, IDA PMID:11065359
- rmlD (dTDP-4-dehydrorhamnose reductase): involved in, ISS PMID:11065359
- waaC (heptosyltransferase I): involved in, IDA PMID:9171387; IEA; IBA
- waaF (heptosyltransferase II): involved in, IDA PMID:9171387; IBA; IEA
- waaP (lipopolysaccharide kinase WaaP): involved in, IDA PMID:10692150; IMP PMID:11741974; IEA
- wapR (alpha-1,3-rhamnosyltransferase WapR): involved in, IMP PMID:18178733; IDA PMID:22685285; IBA

Genes annotated directly: involved in, IEA (4):
- waaA (3-deoxy-D-manno-octulosonic acid transferase)
- PA4425 (phosphoheptose isomerase)
- rfaE (bifunctional heptose 7-phosphate kinase/heptose 1-phosphate adenyltransferase)
- PA0006 (D-glycero-beta-D-manno-heptose-1,7-bisphosphate 7-phosphatase)

Genes annotated directly: involved in, IBA (5):
lpxK, PA1014, PA1972, PA3310, PA4517
